Set: hsa-miR-4723-5p
Species: Homo sapiens
Database: Harmonizome dataset TargetScan Predicted Conserved microRNA Targets
Link: http://www.targetscan.org/cgi-bin/targetscan/vert_70/targetscan.cgi?mirg=hsa-miR-4723-5p
Set type: microRNA
Association: target gene-microRNA associations predicted using conserved miRNA seed sequences
Measurement: association by computational motif search

Genes (153):
DESI2 ZNF691 UBTF C11orf42 ALOX12 PKNOX2 NDEL1 NEUROG2 TMEM63B NRXN2 TRIM46 HAUS5 UBAP2L MAP1A AP2M1 LRP8 NDRG2 SEMA4G RIPOR1 NR1D1 PDE1B RNF144A NCOA1 GPAT4 TMEM94
ITGA3 ELK1 USF2 DKK3 NCDN PPP2R1A EPB41L1 NFASC CNIH2 DMWD TMEM130 VPS37D TIRAP ARFGAP2 CAMKV TMEM97 GDF11 SEMA6B BSDC1 HMGA1 RETREG3 THRA MAVS SRRM4 LYNX1
TMEM151A PPP1R9B CELF3 FOXO4 N4BP3 KIFC2 PRPF31 PRCD AGAP2 CBX5 SDC3 EPHB4 SLC11A1 SCNM1 TNFAIP8L2-SCNM1 HNRNPU FRAT1 RARG GRIN1 CHODL IL11 MARVELD1 DPP6 AGO1 SYNGAP1
DEDD PLPPR2 APBA1 CPLX2 SLC34A2 MBD6 WIZ ZNF513 TMEM229B KMT2D BSN ANGEL1 LRFN1 CELSR2 GDF6 TLE3 MED1 USP5 IGLON5 CYP21A2 GPD1 SRRM2 SETD1A SSX2IP MED29
ISL1 EIF4G1 SMG6 GADD45B TCEANC2 FZD8 FST FAM219A ANKRD13B ATXN7L3 PRKACA NFIX CACNA1B MYH14 MPZ OSM GIT1 CUX1 B4GALNT1 ARID1A ELN NCOR2 UBE2M PHF8 PPT2
SPEG ELAVL3 SOX12 SCN2B HIC2 CRTAP NHERF2 PLXDC1 STK16 STXBP4 GDI1 MINK1 MARK2 TAOK1 RND2 THSD7A CAPN6 POMT2 SPOCK2 MEX3A TMCC3 CELF5 ESPN TOB2 PRELP
GATAD2B RIMBP2 MGAT3
